Transcription factor: upSET
Species: Drosophila melanogaster
Database: TransmiR v3, ChIP-seq

Level 1: binding at a predicted promoter (106):
dme-mir-982, dme-mir-2279, dme-mir-184, dme-mir-11182, dme-mir-283, dme-mir-1012, dme-mir-4949, dme-mir-313, dme-mir-4911, dme-mir-33, dme-mir-4957, dme-mir-970, dme-mir-4972, dme-mir-3641, dme-mir-92a, dme-mir-9384, dme-mir-991, dme-mir-13b-2, dme-mir-4967, dme-mir-10404, dme-mir-4940, dme-mir-375, dme-mir-2492, dme-mir-79, dme-mir-9382,
dme-mir-iab-8, dme-mir-2b-2, dme-mir-4974, dme-mir-9379, dme-mir-4951, dme-mir-303, dme-mir-2494, dme-mir-4987, dme-mir-4978, dme-mir-1005, dme-mir-4943, dme-mir-4915, dme-mir-4985, dme-mir-954, dme-mir-306, dme-mir-4964, dme-mir-1006, dme-mir-992, dme-mir-966, dme-mir-9b, dme-mir-11, dme-mir-9371, dme-mir-4942, dme-mir-9373, dme-mir-2493,
dme-bantam, dme-mir-4961, dme-mir-2a-1, dme-mir-14, dme-mir-277, dme-mir-4980, dme-mir-34, dme-mir-2a-2, dme-mir-276a, dme-mir-965, dme-mir-4944, dme-mir-4919, dme-mir-3645, dme-mir-967, dme-mir-304, dme-mir-980, dme-mir-310, dme-mir-998, dme-mir-4948, dme-mir-281-2, dme-mir-4969, dme-mir-9380, dme-mir-4918, dme-mir-9372, dme-mir-2283,
dme-mir-9c, dme-mir-4965, dme-mir-4977, dme-mir-2500, dme-mir-3644, dme-mir-4975, dme-mir-281-1, dme-mir-2498, dme-mir-4971, dme-mir-311, dme-mir-4968, dme-mir-7, dme-mir-999, dme-mir-317, dme-mir-9374, dme-mir-4962, dme-mir-9377, dme-mir-997, dme-mir-263a, dme-mir-92b, dme-mir-190, dme-mir-307a, dme-mir-1013, dme-mir-4913, dme-mir-308,
dme-mir-1010, dme-mir-312, dme-mir-2489, dme-mir-12, dme-mir-4956, dme-mir-4958
